Organism: Homo sapiens
Source: Harmonizome dataset Rummagene Transcription Factor Associations 2026
Set type: transcription factor
Association: gene-transcription factor associations from automated text-mining of biomedical literature
Measurement: association by text-mining

Genes (45):
- GMEB2 (glucocorticoid modulatory element binding protein 2)
- KMT2B (lysine methyltransferase 2B)
- ZBTB4 (zinc finger and BTB domain containing 4)
- HSF4 (heat shock transcription factor 4)
- ZNF302 (zinc finger protein 302)
- NR1I3 (nuclear receptor subfamily 1 group I member 3)
- HOXC4 (homeobox C4)
- ZFP90 (ZFP90 zinc finger protein)
- HDX (highly divergent homeobox)
- ZBTB39 (zinc finger and BTB domain containing 39)
- NHLH2 (nescient helix-loop-helix 2)
- ZNF491 (zinc finger protein 491)
- SOX14 (SRY-box transcription factor 14)
- FOXI3 (forkhead box I3)
- ZNF678 (zinc finger protein 678)
- RBPJL (recombination signal binding protein for immunoglobulin kappa J region like)
- TGIF1 (TGFB induced factor homeobox 1)
- NR0B1 (nuclear receptor subfamily 0 group B member 1)
- ZNF426 (zinc finger protein 426)
- ZFP3 (ZFP3 zinc finger protein)
- SPZ1 (spermatogenic leucine zipper 1)
- KLF10 (KLF transcription factor 10)
- MYT1L (myelin transcription factor 1 like)
- HAND2 (heart and neural crest derivatives expressed 2)
- ZSCAN5B (zinc finger and SCAN domain containing 5B)
- CENPA (centromere protein A)
- POU6F1 (POU class 6 homeobox 1)
- ZNF99 (zinc finger protein 99)
- ZNF365 (zinc finger protein 365)
- EHF (ETS homologous factor)
- ZNF672 (zinc finger protein 672)
- TFAP2E (transcription factor AP-2 epsilon)
- ZBED5 (zinc finger BED-type containing 5)
- ZNF223 (zinc finger protein 223)
- ZBTB6 (zinc finger and BTB domain containing 6)
- THAP8 (THAP domain containing 8)
- SALL1 (spalt like transcription factor 1)
- BCL11B (BCL11 transcription factor B)
- MNX1 (motor neuron and pancreas homeobox 1)
- PURB (purine rich element binding protein B)
- ZNF532 (zinc finger protein 532)
- FOXD4L3 (forkhead box D4 like 3)
- ZFP69B (ZFP69 zinc finger protein B)
- FOXD4L4 (forkhead box D4 like 4)
- USF2 (upstream transcription factor 2, c-fos interacting)

Gene set: PMC12464728-HSR2-8-e71283-s008.pdf-364-IRF3_IRF3
Study: PMC12464728
